Organism: Xenopus laevis
Source: Alliance of Genome Resources disease annotations
Evidence codes: IEA electronic annotation

Associated genes (1):
- tlr9.L (toll like receptor 9 L homeolog): implicated via orthology, IEA based on TLR9 (Hsa)

Disease: viral pneumonia
A pneumonia described as an inflammatory illness of the lung commonly caused by viruses such as influenza virus, parainfluenza, adenovirus, rhinovirus, herpes simplex virus, respiratory syncytial virus, hantavirus, and cytomegalovirus.
Identifier: DOID:10533
Synonyms: viral pneumonias
Parent terms: is a pneumonia; is a viral infectious disease
